GO term: obsolete L-amino acid metabolic process
Species: Schizosaccharomyces pombe
Database: Gene Ontology annotations
Description: OBSOLETE. The chemical reactions and pathways involving an L-amino acid.
Identifier: GO:0170033
Synonyms: L-alpha-amino acid metabolism; L-amino acid metabolism
Aspect: biological process
Evidence codes: IEA electronic annotation

Genes annotated directly (2):
- met3 (cystathionine gamma-synthase): involved in, IEA
- tda1 (threonine ammonia-lyase): involved in, IEA
